# cancerpromoting

Organism: Homo sapiens
Source: Harmonizome dataset GeneRIF Biological Term Annotations
Set type: biological term
Association: gene-biological term associations from literature-supported statements describing functions of genes
Measurement: association by literature curation

Genes (7):
TCF7L2 ERG ACE PML RAB11FIP1 TP53 FZD4
